Organism: Homo sapiens
Source: Harmonizome dataset HMDB Metabolites of Enzymes
Set type: metabolite
Association: protein-metabolite associations by manual literature curation
Measurement: association by literature curation

Genes (34):
- LIPC (lipase C, hepatic type)
- APOA4 (apolipoprotein A4)
- DGAT2 (diacylglycerol O-acyltransferase 2)
- LIPA (lipase A, lysosomal acid type)
- CPT1A (carnitine palmitoyltransferase 1A)
- PLB1 (phospholipase B1)
- PNPLA4 (patatin like domain 4, phospholipase and triacylglycerol lipase)
- PNLIPRP1 (pancreatic lipase related protein 1)
- P4HB (prolyl 4-hydroxylase subunit beta)
- MOGAT3 (monoacylglycerol O-acyltransferase 3)
- DGAT1 (diacylglycerol O-acyltransferase 1)
- MTTP (microsomal triglyceride transfer protein)
- MOGAT1 (monoacylglycerol O-acyltransferase 1)
- APOA5 (apolipoprotein A5)
- MOGAT2 (monoacylglycerol O-acyltransferase 2)
- APOB (apolipoprotein B)
- APOA1 (apolipoprotein A1)
- PNLIPRP2 (pancreatic lipase related protein 2 (gene/pseudogene))
- CEL (carboxyl ester lipase)
- CPT1B (carnitine palmitoyltransferase 1B)
- APOE (apolipoprotein E)
- LIPG (lipase G, endothelial type)
- CETP (cholesteryl ester transfer protein)
- LIPE (lipase E, hormone sensitive type)
- MGLL (monoglyceride lipase)
- CD36 (CD36 molecule (CD36 blood group))
- CPT2 (carnitine palmitoyltransferase 2)
- PNLIP (pancreatic lipase)
- SLC27A1 (solute carrier family 27 member 1)
- CES1 (carboxylesterase 1)
- PNPLA3 (patatin like domain 3, 1-acylglycerol-3-phosphate O-acyltransferase)
- APOC3 (apolipoprotein C3)
- LPL (lipoprotein lipase)
- LIPF (lipase F, gastric type)

Set: TG(20:4(5Z,8Z,11Z,14Z)/22:2(13Z,16Z)/22:5(7Z,10Z,13Z,16Z,19Z))
Link: http://www.hmdb.ca/metabolites/HMDB54240
